Peripheral Vascular Diseases
Homo sapiens, DisGeNET, all sources

UMLS: C0085096
Class: Disease or Syndrome

Score 0.3 or more (2):
CYP1A1, DAB2IP

Score 0.1 to 0.3 (3):
ATXN2, VEGFA, SH2B3

Score below 0.1, mostly text-mined (145):
ACE, HGF, PADI4, DHX40, ALB, APOB, LPA, MTHFR, PCSK9, CRP, F2, F5, FABP4, IL6, SERPINA5, ABO, AGT, AHSG, APOE, DPP4, HIF1A, CXCL8, MMP9, NOS3, TNFRSF11B,
PLG, PON1, PPARG, SPP1, THBS1, ADIPOQ, P2RY12, NAT2, ACR, ADA, ADM, ADRB2, AGTR1, APOA1, ABCC6, ALDH7A1, AVP, B2M, CCND1, SERPING1, CAD, CALCR, CALR, CD14, CD40LG,
CD47, CFTR, CHI3L1, COL2A1, COX8A, CPOX, CST3, CX3CR1, CYP1A2, CYP2C19, DLD, ESR2, F3, F7, F12, FGB, FGF2, FGF4, FGF9, FN1, GPX1, SERPIND1, HLA-DQB1, ICAM1, IL1B,
INS, ITGB2, JAK2, KNG1, LAD1, LIPC, KMT2A, MMP2, MPO, MT1B, MTTP, NFKB1, PCYT1A, ENPP1, PLXNA2, PODXL, PPARD, PROC, SORT1, SAA1, CCL2, SELENOP, SHBG, SLC5A2, SLC6A8,
SRD5A1, STAT3, TCF7L2, TGFB1, THBS4, TLR4, TNF, TNFRSF1B, TXN, VCAM1, VWF, YBX3, TRPA1, SELENBP1, COX5A, RAPGEF5, NR1H4, PSMD14, ADAMTS13, WDHD1, ADAMTS7, NLRP1, GCA, IL37, SETD2,
PADI1, IL22, F11R, INSIG2, BFAR, CCHCR1, UGT1A1, CHDH, P3H1, SLC2A10, ANGPTL6, SPRTN, TRIM63, OSBPL10, LRG1, COPD, MIR15B, MIR18A, MIR93, CERNA3
